NIBR-0213
Homo sapiens, Probes & Drugs

Targets (6):
- DRD3 (dopamine receptor D3): biochemical pActivity 5.95
- SLC6A3 (solute carrier family 6 member 3): biochemical pActivity 6.39
- TSPO (translocator protein): biochemical pActivity 5.86
- S1PR4 (sphingosine-1-phosphate receptor 4): biochemical pActivity 6.61
- S1PR1 (sphingosine-1-phosphate receptor 1): antagonist; biochemical pActivity 9.02; cellular pActivity 8.6
- HTR2B (5-hydroxytryptamine receptor 2B): biochemical pActivity 5.61
